# Encephalomyocarditis virus protein 3C

Organism: Homo sapiens
Source: Enrichr library Virus-Host PPI P-HIPSTer 2020
Set type: human proteins that interact, or are predicted to interact, with a virus or viral protein
Resource: http://phipster.org/

Genes (18):
ATM, CD8A, EGFR, F2, FN1, GRB2, SFN, SQSTM1, SRC, STAT1, STAT3, TRIM28, YWHAB, YWHAE, YWHAG, YWHAH, YWHAQ, YWHAZ
